# Major cadherins (CDH)

Organism: Homo sapiens
Source: HGNC gene groups

All members of the major cadherin (CDH) gene family encode proteins with an ectodomain comprising at least five consecutive cadherin repeats showing high sequence conservation within the family. The family includes the 'classical' type I and type II cadherin genes, encoding proteins with a single transmembrane domain and a cytoplasmic domain containing two conserved motifs for binding to members of the armadillo protein family. Further, the family includes type-III, type-IV and desmosomal cadherins, often encoding longer ectodomains with additional motifs, a single transmembrane domain and a cytoplasmic domain containing at least one conserved motif for armadillo protein binding. Finally, the family includes Flamingo/CELSR genes encoding proteins, which typically have a longer ectodomain, a seven-pass membrane domain and an unrelated cytoplasmic domain compared to other cadherins. These subfamilies are phylogenetically grouped together in one major cadherin branch. References: PMID:28268172.

Members (2):
- CDH13 (cadherin 13)
- CDH26 (cadherin 26)

Further genes annotated to more specific terms (30):
- CDH10 (cadherin 10)
- CELSR1 (cadherin EGF LAG seven-pass G-type receptor 1)
- CDH6 (cadherin 6)
- DSC1 (desmocollin 1)
- CDH22 (cadherin 22)
- DSG4 (desmoglein 4)
- CDH8 (cadherin 8)
- CDH20 (cadherin 20)
- CDH3 (cadherin 3)
- CDH17 (cadherin 17)
- CDH12 (cadherin 12)
- DSC3 (desmocollin 3)
- CDH1 (cadherin 1)
- CDH18 (cadherin 18)
- CDH5 (cadherin 5)
- CELSR2 (cadherin EGF LAG seven-pass G-type receptor 2)
- CDH19 (cadherin 19)
- CDH11 (cadherin 11)
- CDH9 (cadherin 9)
- DSG1 (desmoglein 1)
- CELSR3 (cadherin EGF LAG seven-pass G-type receptor 3)
- CDH7 (cadherin 7)
- DSG2 (desmoglein 2)
- CDH4 (cadherin 4)
- CDH15 (cadherin 15)
- CDH24 (cadherin 24)
- DSG3 (desmoglein 3)
- DSC2 (desmocollin 2)
- CDH16 (cadherin 16)
- CDH2 (cadherin 2)

Identifier: HGNC group 18
Parent terms: subgroup of Cadherins
Child terms with annotated genes: Type I classical cadherins (CDH) (5); Type II classical cadherins (CDH) (13); 7D cadherins (2); Desmosomal cadherins (DSC, DSG) (7); CELSR cadherins (CELSR) (3)
